# estrogen receptor-positive breast cancer

Organism: Danio rerio
Source: Alliance of Genome Resources disease annotations
Evidence codes: IEA electronic annotation

A hormone receptor-positive breast cancer that is characterized by the presence of estrogen receptors.

Associated genes (3):
- adam28 (ADAM metallopeptidase domain 28): implicated via orthology, IEA based on ADAM28 (Hsa)
- carm1 (coactivator associated arginine methyltransferase 1): marker via orthology, IEA based on CARM1 (Hsa)
- pik3ca (phosphatidylinositol-4,5-bisphosphate 3-kinase, catalytic subunit alpha): implicated via orthology, IEA based on PIK3CA (Hsa)

Identifier: DOID:0060075
Parent terms: is a hormone receptor-positive breast cancer
